Organism: Homo sapiens
Source: Enrichr library Rummagene signatures
Set type: gene sets mined from supplementary tables of open-access papers
Resource: https://rummagene.com/

Labelled down (33):
HMMR DCP2 CDCA2 FBXO5 UBE2C CENPE TTK RACGAP1 ANLN CKAP2 CENPA LBR TROAP TMPO ARHGAP19 ARHGAP11A KIF11 DEPDC1 SPC25 KIF18A ENC1 TOP2A CCNF NUSAP1 CALD1
ARL4A HMGB2 ACSL4 KIF23 SNAPC1 METTL4 PLK4 SGO1

Set: PMC4637303-oncotarget-06-19528-s004.xlsx-g1s Down txt-G2 ogfod1KD Downregulated Genes
Study: PMC4637303
